pontocerebellar hypoplasia type 13
Mus musculus, Alliance of Genome Resources disease annotations

A pontocerebellar hypoplasia characterized by global developmental delay, impaired intellectual development with absent speech, microcephaly, and progressive atrophy of the cerebellar vermis and brainstem that has material basis in homozygous or compound heterozygous mutation in the VPS51 gene on chromosome 11q13.1.

Identifier: DOID:0112332
Synonyms: PCH13; VPS51-related condition
Parent terms: is a autosomal recessive disease; is a pontocerebellar hypoplasia
Evidence codes: IEA electronic annotation

Associated genes (1):
- Vps51 (VPS51 GARP complex subunit): implicated via orthology, IEA based on VPS51 (Hsa)
